Organism: Mus musculus
Source: MSigDB 2026.2.Mm, GO biological process

Members (13):
Actn3, Casq1, Cat, Dag1, Dmd, Drd2, Fbxo32, Hdac4, Il10, Myog, Pik3ca, Scn5a, Trim63

Gene set: GOBP_RESPONSE_TO_INACTIVITY
response to inactivity
Exact source: GO:0014854
